Organism: Gallus gallus
Source: Gene Ontology annotations
Aspect: molecular function
Evidence codes: IBA biological aspect of ancestor; IEA electronic annotation

Genes annotated directly (1):
- NAAA (N-acylethanolamine acid amidase): enables, IBA; IEA

Genes annotated directly: enables, IEA (12):
- AADAC (arylacetamide deacetylase)
- AMDHD1 (amidohydrolase domain containing 1)
- AMDHD2 (amidohydrolase domain containing 2)
- ASAH1 (N-acylsphingosine amidohydrolase (acid ceramidase) 1)
- CAD (carbamoyl-phosphate synthetase 2, aspartate transcarbamylase, and dihydroorotase)
- CRMP1 (collapsin response mediator protein 1)
- DPYS (dihydropyrimidinase)
- DPYSL2 (dihydropyrimidinase like 2)
- DPYSL3 (dihydropyrimidinase like 3)
- DPYSL4 (dihydropyrimidinase like 4)
- GDA (guanine deaminase)
- LOC107053190 (dihydropyrimidinase-related protein 5-like)

Further genes annotated to more specific terms (88):
- A0A3Q3AMM4
- A0A8V0ZPL7
- ACER1 (alkaline ceramidase 1)
- ACER2 (alkaline ceramidase 2)
- ACER3 (alkaline ceramidase 3)
- ACY1 (aminoacylase 1)
- ADA (adenosine deaminase)
- ADAL (adenosine deaminase like)
- ADAR (adenosine deaminase, RNA specific)
- ADARB1 (adenosine deaminase, RNA specific B1)
- ADARB2 (adenosine deaminase, RNA specific B2 (inactive))
- ADAT1 (adenosine deaminase, tRNA specific 1)
- ADAT2 (adenosine deaminase, tRNA specific 2)
- AFMID (arylformamidase)
- AGA (aspartylglucosaminidase)
- AGMAT (agmatinase)
- AICDA (activation induced cytidine deaminase)
- AMPD1 (adenosine monophosphate deaminase 1)
- AMPD2 (adenosine monophosphate deaminase 2)
- AMPD3 (adenosine monophosphate deaminase 3)
- APOBEC2 (apolipoprotein B mRNA editing enzyme catalytic subunit 2)
- ARG2 (arginase 2)
- ASNS (asparagine synthetase (glutamine-hydrolyzing))
- ASPA (aspartoacylase)
- ASPG (asparaginase)
- ASRGL1 (asparaginase like 1)
- ATIC (5-aminoimidazole-4-carboxamide ribonucleotide formyltransferase/IMP cyclohydrolase)
- BTD (biotinidase)
- CAT (catalase)
- CDA (cytidine deaminase)
- CDADC1 (cytidine and dCMP deaminase domain containing 1)
- CECR1 (cat eye syndrome chromosome region, candidate 1)
- CTPS1 (CTP synthase 1)
- DCLRE1A (DNA cross-link repair 1A)
- DCLRE1B (DNA cross-link repair 1B)
- DCTD (dCMP deaminase)
- DPEP1 (dipeptidase 1)
- F1NKG5
- FAAH (fatty acid amide hydrolase)
- GCH1 (GTP cyclohydrolase 1)
- GLS2 (glutaminase 2)
- GNPDA1 (glucosamine-6-phosphate deaminase 1)
- GNPDA2 (glucosamine-6-phosphate deaminase 2)
- HDAC1 (histone deacetylase 1)
- HDAC11 (histone deacetylase 11)
- HDAC2 (histone deacetylase 2)
- HDAC3 (histone deacetylase 3)
- HDAC4 (histone deacetylase 4)
- HDAC7 (histone deacetylase 7)
- HDAC8 (histone deacetylase 8)
- HDAC9 (histone deacetylase 9)
- HINT3 (histidine triad nucleotide binding protein 3)
- LOC107051715 (uncharacterized LOC107051715)
- LOC107056139 (pantetheinase-like)
- LOC121106470 (deaminated glutathione amidase-like)
- LOC121113366 (neutral ceramidase-like)
- LOC429098 (fatty-acid amide hydrolase 1-like)
- MBLAC2 (metallo-beta-lactamase domain containing 2)
- MTHFD1 (methylenetetrahydrofolate dehydrogenase, cyclohydrolase and formyltetrahydrofolate synthetase 1)
- MTHFD2 (methylenetetrahydrofolate dehydrogenase (NADP+ dependent) 2, methenyltetrahydrofolate cyclohydrolase)
- MTHFD2L (methylenetetrahydrofolate dehydrogenase (NADP+ dependent) 2 like)
- NAALAD2 (N-acetylated alpha-linked acidic dipeptidase 2)
- NADSYN1 (NAD synthetase 1)
- NDST1 (N-deacetylase and N-sulfotransferase 1)
- NDST2 (N-deacetylase and N-sulfotransferase 2)
- NDST4 (N-deacetylase and N-sulfotransferase 4)
- NGLY1 (N-glycanase 1)
- NIT2 (nitrilase family member 2)
- NTAN1 (N-terminal asparagine amidase)
- O93526
- PADI1 (peptidyl arginine deiminase 1)
- PADI2 (peptidyl arginine deiminase, type II)
- PADI3 (peptidyl arginine deiminase 3)
- PARK7 (Parkinsonism associated deglycase)
- PGLYRP2 (peptidoglycan recognition protein 2)
- PIGL (phosphatidylinositol glycan anchor biosynthesis class L)
- PM20D1 (peptidase M20 domain containing 1)
- RIDA (reactive intermediate imine deaminase A homolog)
- SIRT1 (sirtuin 1)
- SIRT2 (sirtuin 2)
- SIRT4 (sirtuin 4)
- SIRT5 (sirtuin 5)
- TGM2 (transglutaminase 2)
- UPB1 (beta-ureidopropionase 1)
- URAH (5-hydroxyisourate hydrolase)
- VDHAP (fatty acid amide hydrolase)
- VNN2 (vanin 2)
- WDYHV1 (WDYHV motif containing 1)

GO term: hydrolase activity, acting on carbon-nitrogen (but not peptide) bonds
Catalysis of the hydrolysis of any carbon-nitrogen bond, C-N, with the exception of peptide bonds.
Identifier: GO:0016810
Parent terms: is a hydrolase activity
Child terms with annotated genes: hydrolase activity, acting on carbon-nitrogen (but not peptide) bonds, in linear amides (56); hydrolase activity, acting on carbon-nitrogen (but not peptide) bonds, in cyclic amides (11); hydrolase activity, acting on carbon-nitrogen (but not peptide) bonds, in linear amidines (6); hydrolase activity, acting on carbon-nitrogen (but not peptide) bonds, in cyclic amidines (24); deaminase activity (22)
